Pathway: L-arabinose degradation II
Species: Mus musculus
Database: MouseCyc, ConsensusPathDB

Genes (2):
- Akr1b8 (aldo-keto reductase family 1, member B8)
- Dcxr (dicarbonyl L-xylulose reductase)
